RNA modification
Drosophila melanogaster, Gene Ontology annotations

The covalent alteration of one or more nucleotides within an RNA molecule to produce an RNA molecule with a sequence that differs from that coded genetically.

Identifier: GO:0009451
Parent terms: is a RNA metabolic process; is a macromolecule modification
Child terms with annotated genes: rRNA modification (32); RNA methylation (64); pseudouridine synthesis (16); tRNA modification (71); base conversion or substitution editing (3); mRNA modification (12); oxidative RNA demethylation (1); snRNA modification (9); mitochondrial RNA modification (13); RNA acetylation (2)
Aspect: biological process
Evidence codes: IDA direct assay; IEA electronic annotation; IMP mutant phenotype; ISS sequence or structural similarity

Genes annotated directly (3):
- Adar (Adenosine deaminase acting on RNA): involved in, IDA PMID:21078670; IDA PMID:22037499
- CG6345 (uncharacterized protein): involved in, ISS
- Tet (Ten-Eleven Translocation (TET) family protein): involved in, IMP PMID:26816380

Genes annotated directly: involved in, IEA (10):
CG3045 CG34140 CG3808 CG7849 Nop60B Pus1 Pus10 Pus7 RluA-1 RluA-2

Further genes annotated to more specific terms (116):
Adat1 AlkB bin3 CG10341 CG10903 CG10909 CG11109 CG11837 CG12128 CG1239 CG12822 CG12863 CG13807 CG14100 CG14618 CG14683 CG15014 CG15914 CG1750 CG17807 CG18048 CG18528 CG18596 CG2006 CG2794
CG3021 CG31381 CG32281 CG33172 CG3368 CG34195 CG3434 CG3527 CG3587 CG4045 CG4338 CG4610 CG4611 CG5292 CG6550 CG8097 CG8545 CG8939 CG9386 CG9752 Cmtr1 Ctu1 Ctu2 Dph3 Dtwd2
Dus1 Dus2 Dus3 Dus4 Elp1 Elp2 Elp3 Elp4 Elp5 Elp6 Fib fid fl(2)d Flacc Gar1 l(1)G0020 l(2)10685 Lsm10 Lsm11 Mettl14 Mettl2 Mettl3 Mettl4 Mettl5 Mrm2
Mt2 mtTFB1 mtTFB2 Nfs1 NHP2 Nop10 nop5 Nop56 Nopp140 Nsun2 Nsun5 Rnmt rswl scaRNA:MeU2-C28 scaRNA:MeU2-C41 scaRNA:MeU4-A65 SecS SmB SmD3 SmE SmF snoRNA:Me18S-C1968 snoRNA:Psi28S-1153 SNRPG Tcs1
Tcs3 Tcs4 Tgs1 Tgt THADA THG Trm1 Trm7-32 Trm7-34 Trmt112 Trmt6 Trmt61 U3-55K Uba4 Urm1 wuho
